Organism: Mus musculus
Source: singleCellBase
Tissue: NA

Markers, PMID 31251913 (3):
Pgr, Prlr, Cited1

Markers, PMID 32355025 (2):
Dpp4, Prom1

Markers, PMID 32355025 (1):
Tacstd2

Cell type: Luminal cells, NA
Subtypes: Hormone receptor (HR)+ luminal cells; Luminal1; Luminal2
Papers: Inadequate DNA Damage Repair Promotes Mammary Transdifferentiation, Leading to BRCA1 Breast Cancer | Regenerative potential of prostate luminal cells revealed by single-cell analysis
